Gene set: bowel incontinence
Species: Homo sapiens
Database: Harmonizome dataset HPO Gene-Disease Associations
Description: Involuntary fecal soiling in adults and children who have usually already been toilet trained. (Human Phenotype Ontology, HP_0002607)
Link: http://compbio.charite.de/hpoweb/showterm?id=HP:0002607
Set type: phenotype
Association: gene-phenotype associations by mapping disease genes to disease phenotypes
Measurement: association by data aggregation

Genes (23):
ABCD1, ARVCF, BCR, COMT, CRKL, DDHD2, FMR1, FUZ, GP1BB, HIRA, HPSE2, LRIG2, MAPK1, PLP1, SALL1, SCN4A, SLC9A6, TBX1, TP63, UFD1, VANGL1, ZFYVE26, ZNF592
